# Pro-inflammatory macrophage, Pancreas

Organism: Homo sapiens
Source: CellMarker 2.0
Tissue: Pancreas
Condition: normal

Marker genes (1):
- IL1B (interleukin 1 beta): experiment (PMID 34702715)

Papers: Single-cell sequencing unveils distinct immune microenvironments with CCR6-CCL20 crosstalk in human chronic pancreatitis. Gut 2021 (PMID 34702715)
